Organism: Drosophila melanogaster
Source: Alliance of Genome Resources curated wild-type expression

Genes expressed here (4):
- sd (scalloped): (embryonic stage 16, immunohistochemistry) PMID:23389965
- NetB (Netrin-B): (embryonic stage 14, immunohistochemistry) PMID:8780646
- sna (snail): (embryonic stage 16, RNA in situ) PMID:8119127; (embryonic stage 17, RNA in situ) PMID:8119127; 2 more
- Ser (Serrate): (embryonic stage 17, in situ reporter) PMID:9716725; (embryonic stage 17, immunohistochemistry) PMID:9716725

Structure: dorsal mesothoracic disc primordium
Any dorsal thoracic disc primordium (FBbt:00001653) that is part of some mesothoracic segment (FBbt:00000018).
Identifier: FBbt:00001655
Parent terms: is a dorsal thoracic disc primordium; part of embryonic mesothoracic segment
